Organism: Homo sapiens
Source: ChEA3 tissue library, heart
Content: genes co-expressed with the factor in samples of this tissue

Co-expressed genes (300):
KCNK12, EPCAM, SNRPD1, TFAP2C, PCDH8, SLC6A15, RPRM, CLDN19, OTX2, SNRPF, TMEM92, KLRG2, MIS18A, BCL11B, CORO2A, ECEL1P2, RPL41, RUMY4, TMA16, AGBL5, DOC2A, GALNT3, GDF3, CNFN, RAD51,
RND2, RPS6, PCDHA1, CENPW, SUMO2, SET, FOXI3, CABP7, RPS27A, CFAP95, NKAIN4, RPL36A, TP73, PIMREG, NODAL, NUFIP1, LSM6, SOX21, APOC1, RPS19, AJAP1, RPL37, TRMT112, GID8, RP11-315D16.2,
RPA3, RPS14, CLDN10, NR0B1, RPS2P7, EME1, ARID3A, RPS3, COPG2, RPL38, UNC93A, DMRTA2, GULP1, RPL27A, MNX1, RPL31, HNRNPF, RPS23, MED15P9, RPL35A, NSUN7, NSUN5, RPL34, GLCCI1, FAXC,
HDAC2, ERP29, ESRP2, SALL4, TRIM59, JPT1, CCT4, ARHGEF19, RUMY1, MARVELD2, RAD9A, PAK1, PABPC3, CTSV, SNRPB2, DLX4, TBCA, CTBP2, SLC19A1, TERF1, DRAXIN, WNT16, HNRNPA0, STK24, TXNDC17,
DBF4, RPS28, ATP12A, NSUN5P2, PFDN4, RPS6P12, S100A14, UBA52, B3GNT4, EMX1, XKR6, LRRC75A, SRSF12, APOC1P1, KCNH5, RPL36, CMTM7, DPP10, SPINT2, METAP2, USP27X, KCNH8, RIMS2, NUDT11, DMRTA1,
HMGB1P5, FOXQ1, S100Z, GATC, SELENOV, TMEM200B, RPL37A, RPLP1, RPL10AP6, MAP7, TESMIN, GATA3, CAPN12, CTD-2192J16.22, HOXA13, PRSS16, GPC4, RPL31P11, FAM86C2P, RNASEK-C17orf49, F11R, GPR87, CIMIP2A, SYCE1L, CENPS-CORT,
RSPH9, PITX1, MTA3, RPS2P55, RPS29, MAGEA3, RP11-758I14.3, CCDC152, NLRP7, ZWILCH, RPS6KA6, RSPO2, NEUROD1, FSCN3, ERN2, PKIB, TSPAN6, P2RY11, HPGD, AC009245.3, RPL22, BRF2, TMEM97, FOXP3, SELENOH,
TFAP2A, MMACHC, RPS26, RP11-468E2.2, DEGS2, SH2D7, CNIH4, RP11-290O12.1, C2orf15, MTATP8P1, POU5F1B, EGFL6, NPM1, SNRPG, CLUL1, SNX22, GPR37, CCDC74BP1, SUPT3H, PRAC1, RPS21, TTC22, CYRIB, ATP6V1C2, TVP23A,
DDTL, RPL39L, GPR83, DMRT1, SC22CB-1E7.1, ARHGEF35, OCLN, ITPRIPL1, SEM1, CENPU, CATSPERH, RP11-312J18.5, LSM8, DPPA3, RPL14, NACA4P, RPL23AP31, PSMC1P10, CXCL14, CST4, GTF2IRD1P1, GPR37L1, CRH, DLX3, EPSTI1,
RP11-341N2.5, SNX6P1, FOXA3, NPC2, CD24, FOXB1, RPL23AP57, TOMM22, PCDHA12, CFDP1, KDF1, GABRG2, CAMLG, NAP1L1P3, KMO, PCDH11Y, CDCA4, DLX5, PCDH11X, NUDT10, EIF5AL1, YEATS4, OVOL2, S1PR5, PRPF40A,
SLC30A8, CLDN22, CNTD1, RPL23AP61, HPCA, RASGEF1A, ARG2, GRIN3B, RP11-356M20.2, PTRHD1, CENPH, RP1-292B18.1, FGFR4, SOX11, ABT1, RP11-486M3.3, RPL15, LDLRAD2, DRC12, P2RX5-TAX1BP3, B3GAT2, PROSER2, MOB3B, NEUROD2, AP1M2,
NSA2, SYT6, CPN1, IGDCC3, EIF3F, ZIC2, C1orf56, EIF2S2P3, GCC1, CENATAC, SERP1, SVBP, EGFL8, CWC27, SERINC5, SHTN1, SERPINB9, TGIF1, RPL23AP38, RPL12P13, CTB-96E2.2, VPS72, RCN2, DLX6, TAC3

Transcription factor: FOXJ1 (forkhead box J1)
